CTCF FORESKINFIBROBLAST HG19
Homo sapiens, ChEA3, ENCODE ChIP-seq library

Content: genes bound by the factor in one ENCODE ChIP-seq experiment

Putative targets (2478):
AAAS, AADAT, AAMP, AANAT, AARS2, ABCA15P, ABCA17P, ABCA2, ABCB7, ABCC10, ABCD2, ABCD4, ABCE1, ABHD13, ABHD3, ABHD5, ABHD6, ABHD8, ABLIM3, ABR, ACAD10, ACAD11, ACAT1, ACBD5, ACBD6,
ACBD7, ACCS, ACER2, ACKR3, ACOT13, ACOX1, ACP2, ACTA2, ACTL8, ACTR3, ACTR3C, ACTR6, ACTRT3, ACYP2, ADAM17, ADAM19, ADAM22, ADAM32, ADAMTS1, ADCK5, ADCY1, ADCYAP1, ADD2, ADGRG6, ADGRL2,
ADORA2B, ADPRS, ADSL, ADSS2, AFF1, AFMID, AGAP2-AS1, AGFG1, AGO1, AGPS, AHCY, AHCYL1, AHI1, AKAP1, ALAD, ALCAM, ALDH4A1, ALDH5A1, ALDH7A1, ALDOC, ALG10, ALG13, ALG3, ALG5, ALG6,
ALKBH2, ALKBH4, ALKBH5, ALKBH8, ALOXE3, ALPL, AMDHD1, AMFR, AMIGO3, AMN1, ANAPC4, ANAPC7, ANGPTL2, ANK3, ANKFY1, ANKHD1, ANKHD1-EIF4EBP3, ANKIB1, ANKRD10, ANKRD18DP, ANKRD2, ANKRD20A5P, ANKRD31, ANKRD39, ANKRD44,
ANKRD46, ANKRD52, ANKRD6, ANKRD63, ANKS6, ANO3, ANO6, ANP32B, ANTXR1, ANXA2P2, ANXA7, AOX1, AP2A2, AP4B1, AP4E1, AP5M1, APBA3, APBB1, APBB2, API5, APOBEC3C, APOBEC3F, APOO, APP, AQP3,
AQR, ARB2A, ARC, ARF4, ARF6, ARFGEF2, ARG2, ARHGAP11A, ARHGAP22, ARHGAP24, ARHGAP5, ARHGDIA, ARHGEF18, ARID5A, ARIH2, ARL1, ARL2, ARL2-SNX15, ARL4A, ARL4C, ARL6, ARL8B, ARMC10, ARMC12, ARMC5,
ARPC1A, ARPC3, ARPP19, ARSA, ARSK, ARV1, ASAH1, ASAP3, ASB6, ASB8, ASF1A, ASIC1, ASNS, ASNSD1, ATAD1, ATAD2B, ATE1, ATF2, ATG16L1, ATG16L2, ATG7, ATL3, ATMIN, ATN1, ATOX1,
ATP10D, ATP1A1, ATP5ME, ATP5MK, ATP6V0B, ATP6V0D1, ATP6V0E2, ATP6V1C1, ATP6V1D, ATP6V1G1, ATP6V1G2, ATP7A, ATP7B, ATP9B, ATXN3, ATXN7L1, AXIN1, AZI2, B3GALT4, B3GLCT, B4GALNT1, B9D1, BACE1, BACE2, BAG1,
BAK1, BARX2, BATF2, BBS10, BBS2, BBS5, BCAR3, BCAS4, BCAT2, BCL2L1, BCL2L13, BCL7C, BCR, BCRP2, BDH2, BECN1, BEND3, BICDL3P, BICRA, BIRC2, BIRC3, BLM, BLOC1S2, BLOC1S5, BLOC1S5-TXNDC5,
BMP1, BMPER, BMPR1B, BNC2, BNIP1, BNIP3L, BOD1L1, BOLA3, BOLA3-DT, BORCS5, BPGM, BRAP, BRF2, BRIX1, BRK1, BRWD1, BSCL2, BTBD1, BTBD17, BTBD18, BTBD7, BTC, BTG2, BYSL, C1GALT1,
C1QBP, C1QL4, C1RL, C1S, C2CD3, C2CD4A, C2CD5, CA13, CAB39, CAB39L, CACNG7, CAD, CADM1, CAGE1, CALB2, CALCRL, CALHM5, CAMK2D, CAMK4, CAMLG, CAMTA2, CAPG, CAPN1, CAPN5, CARD8-AS1,
CARM1, CASK, CASP10, CASP2, CASP3, CASP7, CASTOR3P, CATSPER2P1, CATSPER4, CATSPERD, CATSPERG, CATSPERT, CAV1, CBLL1, CBLN2, CBR4, CC2D1A, CCBE1, CCDC127, CCDC142, CCDC144BP, CCDC148, CCDC149, CCDC150, CCDC159,
CCDC163, CCDC59, CCDC6, CCDC63, CCDC69, CCDC7, CCDC83, CCDC88A, CCDC90B, CCN1, CCND1, CCNL2, CCNT1, CCNYL1, CCPG1, CCR1, CCT2, CCZ1, CCZ1B, CD24, CD274, CD55, CD80, CD82, CD8A,
CDC123, CDC37L1, CDC42BPG, CDC42EP3, CDC42SE1, CDC50CP, CDC73, CDCA7, CDCA8, CDH11, CDH2, CDIPT, CDK11A, CDK11B, CDK17, CDK20, CDKN2B-AS1, CDS2, CEBPA, CEBPB, CEBPZ, CELF1, CEMIP2, CENPF, CEP120,
CEP126, CEP135, CEP20, CEP57L1, CERCAM, CERS5, CES3, CETN4P, CFAP251, CFAP58, CGB1, CGB2, CGRRF1, CHAC1, CHAC2, CHCHD10, CHCHD5, CHCHD6, CHD1L, CHD9, CHEK2, CHGB, CHMP5, CHMP6, CHN1,
CIAO3, CIB2, CIDEB, CILK1, CIRBP-AS1, CISD3, CITED2, CIZ1, CLASP2, CLCF1, CLCN3, CLDN1, CLDN6, CLGN, CLIP3, CLOCK, CLTA, CLTB, CLTC, CLU, CLUHP3, CLUL1, CLXN, CMPK1, CMTM4,
CMTR2, CNIH1, CNKSR3, CNNM1, CNNM3, CNOT7, CNPY1, CNPY2, COA3, COA5, COBLL1, COG2, COG3, COG6, COG8, COIL, COL14A1, COL16A1, COL21A1, COL6A2, COL6A4P1, COMMD4, COMMD6, COMMD8, COMTD1,
COPS2, COPS4, COPS8, COQ10A, COQ10B, COQ2, CORO1C, COX15, COX7B, COXFA4L2, CPAP, CPE, CPEB3, CPLANE2, CPNE3, CPNE4, CPNE8, CPSF1, CPT1B, CRACR2A, CRBN, CREB3, CREB3L4, CREG2, CREM,
CRLF3, CRYBB2P1, CSDE1, CSF1, CSK, CSPP1, CSRNP2, CSRNP3, CSTF2, CSTF3, CT62, CTPS1, CTPS2, CTR9, CTSC, CUL5, CUTC, CUX1, CXCL1, CXCL2, CXCL3, CYB561D1, CYB5R4, CYBRD1, CYP2R1,
CYP4V2, CYP51A1, CYP7B1, CYRIB, DAAM2, DAB2, DAGLA, DAPK3, DAZAP2, DCC, DCLRE1B, DCTN1, DDAH2, DDOST, DDX10, DDX18, DDX20, DDX46, DDX47, DDX52, DDX6, DECR1, DECR2, DEF6, DEF8,
DENND1B, DENND2C, DENND4B, DENND6B, DEPDC1, DET1, DFFB, DGAT1, DGKD, DGKH, DHFR, DHRS13, DHRS7, DHX34, DHX8, DIAPH2, DIAPH3, DIP2B, DIRC3, DLC1, DMAC2, DMAP1, DNAH7, DNAJC1, DNAJC11,
DNAJC9, DNLZ, DNM1, DNM1L, DNMBP, DNMT3A, DNMT3B, DOC2GP, DOCK6, DOCK8, DOP1A, DPAGT1, DPEP3, DPF1, DPH1, DPH7, DPP8, DPP9, DPY19L1, DPYSL3, DRAM1, DRC1, DRC2, DRC8, DRG1,
DRG2, DTD1, DTWD2, DUSP10, DUSP11, DUSP12, DUSP18, DUT, DYNC2H1, DYNC2I1, DYNLL1, DYNLT2, DYNLT5, DYRK3, E2F1, EAF2, EARS2, ECE2, ECHDC2, ECI1, ECSIT, EDAR, EDN1, EEA1, EEF1A1,
EEF1AKMT2, EEF2K, EFHD1, EHD1, EHD2, EHD3, EHHADH, EI24, EID2, EID2B, EIF1B, EIF1B-AS1, EIF2B4, EIF2D, EIF2S1, EIF3G, EIF4E2, EIF4EBP3, EIF5, EIF5B, EIPR1, ELL, ELMOD1, ELOVL7, EMC9,
EML3, EML5, EMP2, EMX2, ENDOG, ENOSF1, ENOX1, ENTPD7, EP300, EP400, EPB41L2, EPB41L4A-AS1, EPB41L5, EPDR1, EPHA1, EPHB1, EPM2A, EPRS1, ERAL1, ERAP1, ERBB3, ERCC6, ERICH6, ERLIN2, ERMN,
ERMP1, ERP29, ESPL1, ESR1, ESS2, ETS2, EWSR1, EXD1, EXD3, EXOC5, EXOG, EXOSC1, EXOSC6, EXPH5, EXT2, EXTL3, EZR, F10, F2R, F5, FABP5, FADS1, FADS2, FAF1, FAF2,
FAM110B, FAM111A, FAM120AOS, FAM124A, FAM131C, FAM133B, FAM162A, FAM171A2, FAM171B, FAM193B, FAM199X, FAM225A, FAM225B, FAM24B, FAM32A, FAM3C, FAM43A, FAM47E-STBD1, FAM50B, FAM66B, FAM66C, FAM8A1, FANCA, FANCI, FASN,
FASTKD5, FBLN1, FBXL13, FBXL7, FBXL9P, FBXO34, FBXO4, FBXO42, FBXO43, FBXO46, FBXO47, FBXO6, FBXO7, FBXO9, FBXW5, FCHO2, FDX1, FGD6, FGF7, FGF9, FGFBP2, FGFR1, FGFR4, FHIP2A, FIBCD1,
FIBIN, FIBP, FITM2, FKBP1A, FKBP1A-SDCBP2, FLNB, FLRT3, FLT3LG, FMNL2, FNDC1, FNTB, FOSL2, FOXA3, FOXJ2, FOXM1, FOXN2, FRA10AC1, FRG1, FRG1BP, FRK, FRMD4B, FRMD5, FRS3, FRY, FSCN1,
FSD1L, FTSJ3, FUCA1, FUNDC1, FUZ, FXN, FXR1, FXR2, FXYD7, FYN, GAA, GAB1, GABARAPL1, GABPB2, GAL3ST4, GALK2, GALNT11, GALNT14, GALNT16, GALNT4, GALT, GAMT, GAPVD1, GAS2L1, GATA6,
GATAD1, GATB, GBA1LP, GCH1, GCHFR, GDE1, GDF15, GDPD1, GEM, GEMIN4, GEMIN7, GFM1, GGA2, GGACT, GGCX, GGNBP1, GGT7, GHITM, GIN1, GINS1, GJC3, GK5, GLB1L3, GLIPR1L2, GLIS3,
GLTP, GLUD2, GMFB, GMPS, GNA14, GNAI1, GNAS, GNB1L, GNPDA2, GNPTAB, GOLM1, GOLPH3L, GORASP2, GOSR1, GOT2, GPAT4, GPATCH2, GPBP1, GPCPD1, GPHA2, GPKOW, GPR137, GPR156, GPR160, GPR176,
GPR3, GPR37L1, GPR39, GPRC5B, GPRIN1, GPSM2, GPT2, GRAMD1C, GRIK4, GRIN3B, GRK2, GRK4, GRPR, GSTA4, GSTCD, GSTM1, GSTM3, GSTM4, GSTP1, GSTZ1, GTF2F1, GTF2H2C, GTF2H2C_2, GTF2I, GTPBP10,
GTPBP8, GTSE1, GUCY1B1, GUCY2EP, GUK1, GULP1, GUSBP1, GUSBP4, GYG1, GYG2P1, GYS1, H1-1, H1-5, H2BC26, H3C10, H3C2, H3P6, H4C2, H4C4, HACD1, HACE1, HACL1, HACL2, HADHA, HADHB,
HARS1, HARS2, HAUS6, HAUS7, HBEGF, HBQ1, HCG11, HCG25, HDAC2, HDDC3, HEATR5A, HEATR6, HEBP2, HECTD2, HECW2, HELQ, HEXIM2, HGF, HIBADH, HIBCH, HIC1, HIF1AN, HINT1, HINT3, HIVEP2,
HIVEP3, HLCS, HM13, HMGB3P1, HMGN3, HMGN4, HMGXB3, HMOX1, HMSD, HNRNPA1L2, HNRNPK, HNRNPUL1, HOMER1, HOMER3, HOOK2, HPD, HPS6, HS1BP3, HS3ST1, HS3ST3B1, HSBP1L1, HSD17B11, HSD17B6, HSD3B7, HSDL2,
HSF2, HSPA2, HSPA4L, HSPH1, HTR1E, HTR7, HTT-AS, HUNK, HYAL3, HYCC1, HYCC2, HYOU1, IARS1, IBA57, ID2, IDH3G, IER2, IER3IP1, IER5L, IFFO1, IFI27L2, IFI35, IFI6, IFIT3, IFITM2,
IFT38, IFT46, IGBP1, IGF1, IGF1R, IGFBP5, IGSF9, IKBIP, IKBKE, IL12A, IL17REL, IL1RAP, IL6R, IL6ST, ILF2, ILK, IMP4, IMPDH2, INKA2, INO80D, INPP5B, INPP5E, INPP5F, INSIG2, INSM2,
INSYN2B, INTS1, INTS12, INTS3, INTS9, IPO13, IPO9, IQCB1, IQGAP2, IRAG1-AS1, IRAK2, IRAK4, IRF1, IRF9, ISG20, ISOC1, ITFG1, ITGA1, ITGA10, ITGA6, ITGAV, ITGB1BP1, ITGB3, ITM2C, ITPK1,
ITPRID2, IWS1, IZUMO4, JADE1, JADE2, JAK2, JDP2, KANK1, KAT2B, KAT5, KAT6B, KCNC1, KCNF1, KCNH1, KCNJ11, KCNJ6, KCNT1, KCTD10, KCTD12, KCTD18, KCTD19, KCTD6, KCTD8, KDELR1, KDM1A,
KDM3B, KHDC1, KHK, KIAA1191, KIAA1328, KIF16B, KIF20B, KIF21A, KIF27, KIF9, KIF9-AS1, KIFAP3, KIFBP, KIT, KITLG, KIZ, KLHDC2, KLHDC9, KLHL18, KLHL27, KLHL3, KLHL42, KMT2E, KMT2E-AS1, KNL1,
KRI1, KRIT1, KRR1, KRTAP1-1, KRTCAP2, KY, KYAT1, LACTB2, LAMA2, LAMA3, LAMB2, LAMC1, LAMC3, LAMTOR1, LAMTOR5, LAPTM4A, LATS2, LBX2, LCN10, LDAF1, LEKR1, LEO1, LIF, LIG4, LIMA1,
LIMK2, LIN37, LIN7B, LIN9, LINC00240, LINC00460, LINC00466, LINC00482, LITAF, LIX1, LMBR1L, LMBRD1, LMCD1, LMNB1, LMO1, LMTK2, LOH12CR2, LPAR1, LPCAT1, LPGAT1, LPIN3, LRFN2, LRIF1, LRP2, LRRC15,
LRRC36, LRRC42, LRRC4C, LRRC59, LRRC71, LRRC75A, LRRC8A, LRRC8C, LRRC8C-DT, LRRK2, LRRN4CL, LRRTM3, LRWD1, LSM11, LSM4, LSM6, LUC7L2, LXN, LYRM2, LYSMD1, LZTR1, MACROH2A2, MALL, MAML2, MAMLD1,
MAN2A1, MAN2A2, MAN2B2, MAN2C1, MAP2, MAP2K1, MAP2K7, MAP3K20, MAP3K5, MAP3K6, MAP4K2, MAP4K5, MAP7, MAPK1, MAPK14, MAPK1IP1L, MAPK8IP3, MAPT, MARCHF3, MARCHF5, MARCHF7, MARCHF8, MARVELD2, MAST1, MASTL,
MAT2B, MATK, MATN2, MAU2, MB, MBD2, MBLAC2, MBNL3, MBTPS2, MCIDAS, MCM10, MCM3, MCM3AP-AS1, MDC1, MDM2, MDP1, MEAF6, MECR, MED12L, MED17, MED23, MED25, MED28, MED4, MELTF,
MELTF-AS1, MEST, MESTIT1, METAP1, METTL14, METTL2A, METTL2B, METTL5, METTL9, MFSD11, MGA, MICAL1, MICAL3, MIEN1, MIF4GD, MINAR1, MINDY2, MINDY3, MIPEP, MIR100HG, MIR1281, MIR130A, MIR1322, MIR138-1, MIR145,
MIR152, MIR155, MIR155HG, MIR1915, MIR197, MIR22, MIR2277, MIR22HG, MIR23A, MIR3185, MIR3188, MIR31HG, MIR330, MIR3615, MIR3648-1, MIR3661, MIR3939, MIR449C, MIR4521, MIR4645, MIR4729, MIR4785, MIR636, MIR663A, MIS18BP1,
MKKS, MKNK1, MKNK2, MLLT10P1, MLLT11, MLLT3, MMAA, MMACHC, MME, MMP10, MMP19, MNAT1, MND1, MNMIP1, MOB1B, MOB3A, MOB3B, MORF4L2, MORN4, MOXD1, MPP2, MREG, MRGPRF, MRM1, MRM3,
MRPL1, MRPL12, MRPL17, MRPL34, MRPL38, MRPL39, MRPL51, MRPL58, MRPS16, MRPS2, MRPS30, MRPS31, MRPS33, MRPS5, MS4A15, MSL1, MSRA, MT1DP, MTARC1, MTCH2, MTDH, MTERF1, MTFP1, MTG1, MTHFD1L,
MTIF2, MTMR11, MTMR6, MTMR9, MTMR9LP, MTX2, MUS81, MYBBP1A, MYBL1, MYCBPAP, MYH10, MYH7B, MYLIP, MYO18A, MYO1B, MYO1D, MYO5A, MYOF, MYSM1, MZT2A, MZT2B, N4BP1, N4BP2, NAA20, NAA35,
NAA80, NAAA, NABP2, NADK2, NAE1, NAPB, NAT10, NBEA, NBL1, NBN, NBPF10, NCAPG2, NCBP2, NCEH1, NCKAP1, NCKIPSD, NCOA3, NCOA4, NCOR1, NDST2, NDST3, NDUFA6, NDUFA7, NDUFAB1, NDUFAF4,
NDUFB10, NDUFB11, NDUFB7, NDUFB9, NDUFV1, NEAT1, NECAP2, NEDD4, NEFL, NEGR1, NEK10, NEK4, NEK5, NELFA, NEURL2, NEURL3, NFASC, NFE2, NFE2L3, NFKBIA, NFKBIL1, NFS1, NFU1, NGDN, NHEJ1,
NHLRC1, NIBAN2, NID1, NIP7, NIPAL3, NIPSNAP2, NKIRAS1, NKTR, NLE1, NLRX1, NME1, NME1-NME2, NMT2, NMUR1, NOAZFP, NOB1, NOC3L, NOCT, NOL11, NOL7, NOL9, NOM1, NOMO1, NOMO2, NOP10,
NOP14, NOTUM, NOXA1, NPPC, NPR1, NPY1R, NR2C1, NR2F1-AS1, NR4A3, NR6A1, NRF1, NRG2, NRIP2, NRTN, NSG2, NSL1, NSMCE1, NSMCE4A, NSUN6, NTHL1, NTNG1, NTPCR, NTRK1, NTRK2, NUCB1,
NUCKS1, NUDCD2, NUDT16L1, NUDT17, NUDT22, NUDT3, NUDT7, NUP205, NUP43, NUS1, NXN, NXPH3, OAF, OAS3, OCRL, ODAD1, ODAD3, OGFRL1, OLFML2B, OLFML3, OMA1, OPA1, OS9, OSBPL3, OSBPL6,
OSBPL7, OSGEPL1, OTP, OTUD3, OVCA2, OXGR1, OXR1, OXTR, P2RX4, P4HA1, P4HTM, PABIR1, PABPC4, PAFAH2, PAICS, PAIP2, PAK1, PAK6, PALM3, PANK2, PARD6G, PARL, PARM1, PARP1, PARP10,
PARP14, PARP3, PAXBP1, PBLD, PCCB, PCDH10, PCDH15, PCDHA2, PCDHA3, PCDHA4, PCDHA8, PCDHAC1, PCDHB10, PCDHB13, PCDHB2, PCDHB5, PCDHB7, PCDHGA11, PCDHGA12, PCDHGA2, PCDHGA4, PCDHGB3, PCDHGB7, PCDHGC3, PCGF5,
PCM1, PCNA, PCNX1, PCP4, PCSK5, PDCD11, PDCD2, PDCD6IP, PDCL3, PDE3B, PDE4A, PDE4DIP, PDGFD, PDGFRB, PDIA3, PDLIM1, PDRG1, PDS5A, PDS5B, PDSS2, PDZD9, PEG10, PELI1, PELI2, PEMT,
PES1, PEX1, PEX12, PEX5, PF4V1, PFDN4, PFKFB2, PGD, PGLS, PGM2, PHAX, PHF24, PHKG1, PHLDA1, PIERCE2, PIGB, PIGC, PIGH, PIGK, PIGO, PIGU, PIH1D1, PIH1D2, PIK3IP1, PIN1,
PINK1, PIP5K1C, PIPOX, PIR, PISD, PKHD1, PKIG, PKN2, PKN3, PKNOX2, PKP4, PLA2G3, PLAAT4, PLEKHA8P1, PLEKHH3, PLEKHJ1, PLPP3, PLPP6, PLPPR4, PLS1, PLXNB3, PMP22, PMPCB, PMS2P3, PMS2P5,
PNPLA4, PNRC1, PODNL1, POFUT1, POFUT3, POLDIP3, POLH, POLM, POLR1F, POLR2C, POLR2D, POLR2H, POLR2J, POLR2J2, POLR2J3, POLR2J4, POLR3A, POLR3B, POLR3E, POLRMT, POM121, POMT2, PON3, POP1, POU2F1,
PPA2, PPARD, PPAT, PPIB, PPIF, PPIH, PPM1F, PPM1H, PPM1K, PPM1N, PPME1, PPP1CA, PPP1CB, PPP1R12A, PPP1R14A, PPP1R37, PPP1R3D, PPP1R9A, PPP2CB, PPP6C, PPT1, PRAME, PRCP, PRDM1, PRDX3,
PRDX5, PRECSIT, PRELID1, PRELID2, PRELP, PREP, PRICKLE2, PRICKLE3, PRIMPOL, PRKAA1, PRKAB1, PRKAB2, PRKAG1, PRKCG, PRKCQ, PRMT7, PRNT, PRPF18, PRPF40B, PRPF6, PRPSAP1, PRR14, PRR14L, PRR16, PRR7,
PRRC2C, PRSS30P, PRSS50, PRTFDC1, PSAT1, PSD3, PSMA3, PSMB4, PSMB5, PSMB7, PSMC3IP, PSMD11, PSMD3, PSMD6, PSMD8, PSMG3, PSMG3-AS1, PTBP1, PTGER1, PTGR2, PTGS2, PTK2, PTP4A1, PTP4A2, PTPN18,
PTPN9, PTPRE, PTPRK, PTPRM, PTPRU, PUF60, PUS7L, PXDC1, PXDNL, PXK, PXN, PXYLP1, PYGO2, PYROXD1, QDPR, QRFP, R3HCC1, RAB11A, RAB11FIP2, RAB12, RAB14, RAB1A, RAB21, RAB24, RAB2B,
RAB31, RAB32, RAB3IP, RAB6A, RABGGTA, RAD1, RAD51C, RAD51D, RADIL, RAF1, RAI14, RALGAPA1, RANGAP1, RAPGEF3, RAPGEF6, RARS1, RASGEF1C, RASGRF2, RASGRP1, RASL11B, RAX, RBBP6, RBM10, RBM15B, RBM17,
RBM19, RBM25, RBM34, RBM43, RBM45, RBM47, RBM48, RBM8A, RBPJ, RBPJL, RCAN2, RCC2, RCHY1, REEP4, REEP5, REL, RELT, REPS1, RERE, RERG, RETREG2, REXO2, RFC2, RFESD, RFFL,
RFK, RFT1, RGMB, RGPD5, RGPD8, RGS5, RGS9, RHBDD2, RHBDD3, RHCG, RHOC, RHOJ, RHOT1, RHOT2, RIBC2, RIDA, RIGI, RIMS1, RINT1, RIT1, RMDN1, RMRP, RND1, RND3, RNF123,
RNF135, RNF141, RNF144A, RNF146, RNF149, RNF150, RNF152, RNF216, RNF216P1, RNF217-AS1, RNF224, RNF39, RNF43, RNF6, RNF7, RNLS, ROM1, ROMO1, ROR1, ROR2, RORA, RP9, RP9P, RPGR, RPIA,
RPL10A, RPL11, RPL22L1, RPL23A, RPL23AP82, RPL24, RPL26, RPL26L1, RPL27A, RPL3, RPL36, RPL36A, RPL36A-HNRNPH2, RPL38, RPL5, RPL7L1, RPLP0, RPP14, RPP40, RPRD2, RPRM, RPS10, RPS10-NUDT3, RPS15, RPS19,
RPS20, RPS28, RPS3, RPS3A, RPS4X, RRAGA, RRP1, RRP12, RRP8, RRS1, RSAD1, RSBN1L, RSF1, RSL24D1, RSPH3, RSPH4A, RSPO2, RSPO3, RTN3, RTN4R, RUBCN, RUFY2, RUFY4, RUNX1T1, RWDD1,
RWDD3, RWDD4, RYBP, SAA3P, SAAL1, SAE1, SAMD11, SAMHD1, SARAF, SBDS, SBK2, SCAF11, SCAF8, SCAMP1, SCAP, SCARA5, SCARNA2, SCD5, SCG2, SCN2A, SCN3A, SCN9A, SCNM1, SCNN1G, SCO1,
SCO2, SCRN2, SDC1, SDC2, SDF2L1, SDHAP3, SEC14L1, SEC23IP, SEC31A, SEC61B, SEC62, SECISBP2L, SELENOM, SELENOT, SEMA3C, SEMA3G, SEPTIN2, SERPINB9, SERTAD2, SETD1A, SETDB1, SF1, SF3A3, SFI1, SGCD,
SGCE, SGCZ, SGMS1, SGO2, SGPL1, SGSM3, SGTA, SH3BGRL3, SH3GL1, SH3GLB1, SH3PXD2A, SH3RF1, SHC4, SIKE1, SIRT4, SKIC8, SKIL, SLAIN2, SLC11A2, SLC12A2, SLC13A5, SLC14A2, SLC16A1, SLC16A14, SLC16A9,
SLC19A1, SLC19A2, SLC22A17, SLC25A18, SLC25A22, SLC25A37, SLC25A38, SLC25A4, SLC25A44, SLC25A48, SLC25A5-AS1, SLC25A51, SLC26A6, SLC27A2, SLC29A3, SLC2A10, SLC2A11, SLC30A5, SLC31A2, SLC33A2, SLC35A1, SLC35B1, SLC35B2, SLC35B4, SLC35G2,
SLC36A1, SLC37A4, SLC38A4, SLC39A1, SLC39A14, SLC43A1, SLC44A3, SLC46A3, SLC48A1, SLC50A1, SLC5A10, SLC60A2, SLC61A1, SLC66A1, SLC6A15, SLC6A17, SLC71A1, SLC7A11, SLC7A6OS, SLC9A1, SLC9A4, SLC9A5, SLC9A8, SLIT3, SLITRK6,
SMAD6, SMAGP, SMARCC2, SMARCD1, SMC1B, SMPD2, SMTNL2, SNAPC5, SNAPIN, SNAR-G1, SNAR-G2, SNHG11, SNHG20, SNHG7, SNORA17A, SNORA52, SNORD111B, SNORD1C, SNORD42B, SNORD50A, SNORD50B, SNORD52, SNRNP40, SNRPB2, SNRPD1,
SNRPE, SNRPF, SNU13, SNX13, SNX17, SNX19, SNX3, SNX7, SOAT1, SOCS2, SOCS4, SOCS5, SORD, SORL1, SOS1, SOX13, SP3, SPAG1, SPARC, SPAST, SPATA20, SPATA2L, SPATA7, SPATS2, SPECC1,
SPECC1L, SPEF1, SPEF2, SPG11, SPIN2A, SPOCD1, SPOCK1, SPRED2, SPRY4, SPRYD4, SPRYD7, SPTY2D1, SRBD1, SREK1IP1, SRF, SRGAP1, SRGAP3, SRM, SRP54, SRP9, SRRM3, SRRT, SRSF10, SRSF3, SRSF4,
SRSF9, SRXN1, SSH2, SSR3, SSRP1, ST3GAL5, ST6GALNAC2, ST6GALNAC5, STAG1, STAG2, STAG3L4, STAM2, STAMBPL1, STARD10, STARD3, STARD8, STAU2, STEAP1, STEAP1B, STEAP2, STIM2, STIP1, STK17B, STK39, STK4,
STOML1, STX11, STX17, STYK1, SUFU, SUGT1P3, SULF2, SUMF2, SV2B, SVIL, SVIP, SWAP70, SYCE3, SYNE2, SYNM, SYPL1, SYS1, SYT11, SYT6, TAB1, TADA1, TADA3, TAF12, TAF13, TAF1B,
TAF1C, TAF5, TAFA2, TALDO1, TAMM41, TARS2, TATDN1, TATDN3, TBC1D14, TBC1D20, TBC1D25, TBCE, TBPL1, TBX1, TBX21, TBX3, TBX6, TCEA3, TCHP, TCN2, TCTN3, TDRD7, TDRKH, TEF, TEN1,
TEN1-CDK3, TERC, TESK2, TEX22, TEX261, TFAM, TFPI, TGFB1, TGFB2, TGFBI, TGFBR2, TGM2, THAP12, THAP2, THAP6, THAP8, THBS1, THOC2, THOC5, THRB, THSD1P1, THUMPD1, THYN1, TIGD1, TIGD4,
TIMCC, TIMELESS, TIMM8B, TIPARP, TIPARP-AS1, TIPRL, TK1, TLCD1, TLCD5, TLE3, TLL2, TLN1, TLR1, TLR10, TLR6, TM2D3, TM7SF3, TMBIM1, TMBIM4, TMC5, TMC7, TMCO6, TMED1, TMED3, TMED8,
TMEM106A, TMEM106C, TMEM107, TMEM11, TMEM120A, TMEM128, TMEM131L, TMEM134, TMEM140, TMEM150A, TMEM150C, TMEM170A, TMEM179B, TMEM18, TMEM184A, TMEM205, TMEM208, TMEM219, TMEM221, TMEM222, TMEM223, TMEM231, TMEM242, TMEM255B, TMEM272,
TMEM33, TMEM39A, TMEM44, TMEM51, TMEM63A, TMEM65, TMF1, TMOD4, TMPO, TMT1B, TMTC4, TMX1, TMX4, TNFRSF10A, TNFRSF10B, TNFRSF21, TNFSF12, TNFSF12-TNFSF13, TNIK, TNIP2, TNR, TNS1, TOM1, TOM1L2, TOMM20L,
TOMM22, TOMM6, TOMM7, TOR1AIP2, TOR2A, TOX4, TP53I11, TPD52L1, TPGS2, TPH2, TPPP3, TPR, TPRA1, TPST1, TRA2B, TRAF1, TRAF4, TRAF6, TRAM1, TRAPPC11, TRAPPC5, TRAPPC6A, TRAPPC6B, TRHDE, TRIB3,
TRIM14, TRIM3, TRIM41, TRIM47, TRIM59, TRIOBP, TRIP4, TRMT2A, TRO, TRPC4AP, TRPT1, TSC2, TSC22D3, TSEN2, TSFM, TSLIG3C, TSPAN6, TSSK3, TSSK6, TSTD2, TTBK2, TTC13, TTC22, TTC27, TTC33,
TTC39B, TTC5, TTC7B, TTLL1, TTLL4, TTPAL, TUBA4A, TUBB2A, TUBBP5, TUBE1, TUBG1, TUBGCP3, TUBGCP5, TUBGCP6, TUFM, TUSC1, TWSG1, TXLNB, TXNDC8, TXNRD1, TYSND1, TYW3, U2AF1, U2SURP, UBA6,
UBA6-DT, UBAC1, UBAC2-AS1, UBAP1, UBAP2, UBASH3B, UBE2L6, UBE2O, UBE2Q2P1, UBE2Z, UBE3A, UBE3D, UBFD1, UBL7, UBOX5, UBQLN4, UBR2, UBR3, UBR7, UBTD1, UBXN2B, UBXN4, UFL1, UGP2, ULBP1,
ULK2, ULK3, UNC50, UNC5B, UNC79, UQCRC1, UQCRH, USF3, USO1, USP15, USP2, USP25, USP32, USP4, USP42, USP51, USPL1, UTP23, UTP25, UTP6, VCF1, VEZT, VGLL3, VIM, VIRMA,
VMA22, VPS13A, VPS13C, VPS13D, VPS18, VPS25, VPS36, VPS37A, VPS37D, VPS4A, VPS72, VPS8, VSNL1, VTI1A, WARS2, WBP2, WBP4, WDFY3-AS2, WDHD1, WDR18, WDR33, WDR41, WDR70, WDR83OS, WFDC10A,
WIF1, WIPF2, WLS, WRAP73, WRNIP1, WWOX, XDH, XKR5, XKR8, XKR9, XPNPEP3, XPO5, XPR1, XTBD1, XXYLT1, XYLB, YDJC, YKT6, YLPM1, YME1L1, YTHDC2, YTHDF2, ZBBX, ZBED11, ZBTB33,
ZBTB39, ZBTB42, ZBTB45, ZBTB8A, ZC2HC1A, ZC3H10, ZC3H12C, ZC3H13, ZC3H7A, ZC3H7B, ZC3HAV1, ZC3HC1, ZC4H2, ZCCHC4, ZCCHC8, ZCCHC9, ZDHHC1, ZDHHC18, ZDHHC5, ZDHHC6, ZDHHC7, ZEB2, ZFAND4, ZFAND5, ZFC3H1,
ZFP14, ZFP36L1, ZFP64, ZFYVE16, ZFYVE19, ZFYVE28, ZHX2, ZKSCAN8, ZMYM6, ZNF114, ZNF133, ZNF138, ZNF140, ZNF180, ZNF184, ZNF197, ZNF212, ZNF219, ZNF22, ZNF221, ZNF225, ZNF25, ZNF251, ZNF256, ZNF266,
ZNF268, ZNF280C, ZNF282, ZNF3, ZNF335, ZNF337, ZNF33A, ZNF34, ZNF341, ZNF346, ZNF354A, ZNF354B, ZNF384, ZNF398, ZNF417, ZNF419, ZNF425, ZNF451, ZNF462, ZNF485, ZNF490, ZNF491, ZNF502, ZNF507, ZNF525,
ZNF527, ZNF530, ZNF544, ZNF548, ZNF554, ZNF555, ZNF559-ZNF177, ZNF564, ZNF568, ZNF585A, ZNF589, ZNF593, ZNF594, ZNF600, ZNF605, ZNF607, ZNF611, ZNF620, ZNF627, ZNF638, ZNF649, ZNF655, ZNF674, ZNF691, ZNF695,
ZNF696, ZNF697, ZNF701, ZNF702P, ZNF707, ZNF74, ZNF746, ZNF747, ZNF761, ZNF765, ZNF767P, ZNF772, ZNF781, ZNF783, ZNF785, ZNF786, ZNF787, ZNF8, ZNF805, ZNF814, ZNF815P, ZNF83, ZNF843, ZNHIT6, ZNRF2,
ZRANB2, ZSCAN12, ZSWIM8
